combined oxidative phosphorylation deficiency 33
Homo sapiens, Rat Genome Database disease ontology annotations

A combined oxidative phosphorylation deficiency that has material basis in homozygous or compound heterozygous mutation in the C1QBP gene on chromosome 17p13.2.

Identifier: DOID:0111495
Synonyms: C1QBP-related condition; COXPD33
Parent terms: is a autosomal recessive disease; is a combined oxidative phosphorylation deficiency
Evidence codes: IAGP association of genotype and phenotype

Genes annotated directly (1):
- C1QBP (complement C1q binding protein): IAGP from ClinVar; IAGP from OMIM; IAGP from ClinVar PMID:17576681; 2 more
